Organism: Homo sapiens
Source: Enrichr library GlyGen Glycosylated Proteins 2022
Set type: proteins carrying a glycan
Resource: https://www.glygen.org/

Genes (11):
PTPRC, CGA, PTGDS, CELA3B, TF, ITGA5, BACE1, TFRC, VWF, CGB3, ITGB1

Gene set: G25520XG
